OPROZOMIB
Homo sapiens, Probes & Drugs

Targets (39):
- ADRM1 (ADRM1 26S proteasome ubiquitin receptor): inhibitor; drug target
- CTRL (chymotrypsin like): biochemical pActivity 6.75
- PSMA1 (proteasome 20S subunit alpha 1): biochemical pActivity 7.63
- PSMA2 (proteasome 20S subunit alpha 2): biochemical pActivity 7.63
- PSMA3 (proteasome 20S subunit alpha 3): biochemical pActivity 7.63
- PSMA4 (proteasome 20S subunit alpha 4): biochemical pActivity 7.63
- PSMA5 (proteasome 20S subunit alpha 5): biochemical pActivity 7.63
- PSMA6 (proteasome 20S subunit alpha 6): biochemical pActivity 7.63
- PSMA7 (proteasome 20S subunit alpha 7): biochemical pActivity 7.63
- PSMA8 (proteasome 20S subunit alpha 8): biochemical pActivity 7.63
- PSMB1 (proteasome 20S subunit beta 1): biochemical pActivity 7.63
- PSMB10 (proteasome 20S subunit beta 10): biochemical pActivity 7.63
- PSMB11 (proteasome subunit beta 11): biochemical pActivity 7.63
- PSMB2 (proteasome 20S subunit beta 2): biochemical pActivity 7.63
- PSMB3 (proteasome 20S subunit beta 3): biochemical pActivity 7.63
- PSMB4 (proteasome 20S subunit beta 4): biochemical pActivity 7.63
- PSMB5 (proteasome 20S subunit beta 5): biochemical pActivity 7.63
- PSMB6 (proteasome 20S subunit beta 6): biochemical pActivity 7.63
- PSMB7 (proteasome 20S subunit beta 7): biochemical pActivity 7.63
- PSMB8 (proteasome 20S subunit beta 8): biochemical pActivity 7.09; cellular pActivity 8.0
- PSMB9 (proteasome 20S subunit beta 9): biochemical pActivity 7.63
- PSMC1 (proteasome 26S subunit, ATPase 1): inhibitor; drug target
- PSMC2 (proteasome 26S subunit, ATPase 2): inhibitor; drug target
- PSMC3 (proteasome 26S subunit, ATPase 3): inhibitor; drug target
- PSMC4 (proteasome 26S subunit, ATPase 4): inhibitor; drug target
- PSMC5 (proteasome 26S subunit, ATPase 5): inhibitor; drug target
- PSMC6 (proteasome 26S subunit, ATPase 6): inhibitor; drug target
- PSMD1 (proteasome 26S subunit, non-ATPase 1): inhibitor; drug target
- PSMD11 (proteasome 26S subunit, non-ATPase 11): inhibitor; drug target
- PSMD12 (proteasome 26S subunit, non-ATPase 12): inhibitor; drug target
- PSMD13 (proteasome 26S subunit, non-ATPase 13): inhibitor; drug target
- PSMD14 (proteasome 26S subunit, non-ATPase 14): inhibitor; drug target
- PSMD2 (proteasome 26S subunit ubiquitin receptor, non-ATPase 2): inhibitor; drug target
- PSMD3 (proteasome 26S subunit, non-ATPase 3): inhibitor; drug target
- PSMD4 (proteasome 26S subunit ubiquitin receptor, non-ATPase 4): inhibitor; drug target
- PSMD6 (proteasome 26S subunit, non-ATPase 6): inhibitor; drug target
- PSMD7 (proteasome 26S subunit, non-ATPase 7): inhibitor; drug target
- PSMD8 (proteasome 26S subunit, non-ATPase 8): inhibitor; drug target
- SEM1 (SEM1 26S proteasome subunit): inhibitor; drug target
